Organism: Homo sapiens
Source: miEAA, NPInter mature

microRNAs (31):
- hsa-miR-125b-2-3p
- hsa-miR-29b-1-5p
- hsa-miR-374b-3p
- hsa-miR-3121-3p
- hsa-miR-552-3p
- hsa-miR-1258
- hsa-miR-545-3p
- hsa-miR-382-3p
- hsa-miR-3120-3p
- hsa-miR-3149
- hsa-miR-582-3p
- hsa-miR-147a
- hsa-miR-890
- hsa-miR-630
- hsa-miR-651-5p
- hsa-miR-365a-3p
- hsa-miR-513b-5p
- hsa-miR-331-3p
- hsa-miR-499a-3p
- hsa-miR-548p
- hsa-miR-3169
- hsa-miR-376a-5p
- hsa-miR-4302
- hsa-miR-139-3p
- hsa-miR-144-3p
- hsa-miR-624-3p
- hsa-miR-101-3p
- hsa-miR-3117-3p
- hsa-miR-137-3p
- hsa-miR-649
- hsa-miR-600

microRNA set: RASGRF1
